Phenotype: Aplasia/Hypoplasia of the pyramidal tract
Species: Homo sapiens
Database: Human Phenotype Ontology gene annotations
Identifier: HP:0007363
Parent terms: is a Abnormal pyramidal tract morphology; is a Aplasia/Hypoplasia involving the central nervous system
Child terms with annotated genes: Hypoplasia of the pyramidal tract (1)

Genes with this phenotype in their diseases (1):
- ATP1A2 (ATPase Na+/K+ transporting subunit alpha 2): fetal akinesia, respiratory insufficiency, microcephaly, polymicrogyria, and dysmorphic facies (OMIM:619602, 3/3)

Further genes annotated to more specific terms (1):
FKTN
